# Netrin-1 signaling

Organism: Rattus norvegicus
Source: Reactome, Enrichment Map gene sets
Note: members projected from human orthologs

Genes (14):
Ntn4, Ezr, Src, Dscam, Fyn, Unc5a, Nck1, Cdc42, Rac1, Ptk2, Dcc, Prkcq, Dscaml1, Trio

Identifier: R-RNO-373752.1
